Gene list: SOX18
Species: Homo sapiens
Database: Harmonizome dataset JASPAR Predicted Human Transcription Factor Targets 2025
Description: SRY (sex determining region Y)-box 18. This gene encodes a member of the SOX (SRY-related HMG-box) family of transcription factors involved in the regulation of embryonic development and in the determination of the cell fate. The encoded protein may act as a transcriptional regulator after forming a protein complex with other proteins. This protein plays a role in hair, blood vessel, and lymphatic vessel development. Mutations in this gene have been associated with recessive and dominant forms of hypotrichosis-lymphedema-telangiectasia. [provided by RefSeq, Jul 2008] (NCBI Entrez Gene Database, 54345)
Link: https://ncbi.nlm.nih.gov/gene/54345
Set type: transcription factor
Association: target gene-transcription factor associations predicted using known transcription factor binding site motifs
Measurement: association by computational motif search

Genes (1987):
H4C15, H3C7, HEPACAM2, CHURC1-FNTB, RBMXL2, H2BC4, SLC2A11, TRIM6-TRIM34, SMIM19, POSTN, OR2J3, CRIPTO3, OR4F17, IFIT3, KLRC4, KLRC4-KLRK1, TMPRSS11F, LDLR, ZNF532, ABCA10, EIF4EBP2, TRUB1, TTR, PCDHA6, EPC1,
ZNF428, PCDHGB5, RAP1B, CPAMD8, KRTAP9-1, OR2T5, AKR1E2, DLC1, NGLY1, ZSCAN9, OPN1MW3, KRTAP25-1, DEFB134, TTC8, PYROXD1, CD84, FOLR2, GOLGA8B, PNKD, YY2, GSTA5, FMC1-LUC7L2, LRRC37A3, PCDHB12, LRRC9,
RAB40A, TSPY10, TECTB, POU5F1B, ZSCAN16, TOX4, PCDHA7, STRIP1, GPR15, DEFB113, DGKH, USP26, PDE6H, MYOF, OR6C70, OR13C9, OR5M9, SLTM, GOLGA1, LRRC19, KRTAP20-2, PRR23D2, TRIM51G, MOCS2, GMNC,
LILRB1, TPD52L3, OR2L5, CRISP1, SOCS4, OR8I2, LYRM9, PCDHGA10, ARMCX5, CFH, OR5B12, PRAMEF14, PRAMEF13, ANKDD1B, PYDC2, ARTN, ZNF679, AKAP17A, TRPS1, OR2L3, FCGR2B, FCGR2C, UGT3A1, COPS5, OR5M8,
HLA-DQB2, PINX1, OR8H2, CMC4, GATB, TBC1D19, PSMA3, CCDC70, ANTXR2, CAPN13, NBPF6, DEFB109B, CLCA4, RANBP17, RSPH9, GASK1B, TGIF2LY, TGIF2LX, RPS20, OR4K14, OR51F1, NUDT4B, ASB18, ODAM, SAMD7,
AREG, BCHE, MOGAT1, ARFIP1, MS4A3, FOXG1, LMO3, KIR2DS4, FAM81B, CATSPER2, PCSK2, PSMC2, TINAGL1, CRTAM, KMO, OR10A7, GNL3, IRF2-DT, LRRC2, COBLL1, ITPRID1, STRBP, CEBPZOS, BUB1B-PAK6, ITPRID2,
KIR2DS2, FCRLB, SNRNP48, PSMD1, GLYAT, CLPSL2, EXTL3, PMEL, OR4C45, EIF3F, GSTA1, GNAO1, OR4L1, NUDT19, PDE11A, OR2M3, EHF, H2AC4, DNAJB6, GPR82, OR8K5, SLC13A1, RTN4IP1, AASDHPPT, GJE1,
VRTN, ABCD4, OR5P3, CYLC2, BRIP1, COL5A2, CHD9NB, ANGPTL3, H2AL3, CLEC4G, RBM22, AGAP4, IQCJ, IL36R, PCDHB11, ZFY, PCDHB7, OR52B2, TMPRSS11E, MDFIC2, RPL32, S1PR1, TUBAL3, BPNT1, TECRL,
CCDC60, POLR1B, OR2A42, OR13C2, TNFSF18, DEFB126, SLC7A13, OR1C1, ATAD1, PATE4, ACTN2, FANCM, LRRFIP2, STK38L, LRRC39, RB1CC1, CTSV, NME5, AMY1B, RAB9B, OR2T33, LPO, SLC16A9, RPS4Y2, SPANXA2,
GARIN1B, ZNF221, NAALADL2, JADE2, GJA10, TUBG2, TSLP, SLCO1B1, CD69, EIF2S3B, MMP13, STK17B, PDE4D, MMP14, CYP7A1, GTF2E1, SLC31A1, MYH2, CUX2, LRRTM3, DLEC1, CCDC192, TMEM236, ARL14EPL, KCNF1,
PTPRC, BNIP3L, MCCC2, LRRTM4, ZNF614, BTN3A2, ZIM3, MSTN, OR2W1, OR5I1, TYR, CREB5, FBXO38, KAT14, PRNP, GLIPR1L1, MRAP, CP, OR52E8, OR4C6, OR2J1, ZNF595, SLC35A2, TOP3B, OR2B2,
NUDT13, KLF9, IGIP, OR51A4, CFAP36, NEDD1, HLA-G, SERPINI2, SPINK1, FBN2, ERICH2, TRAPPC3L, F9, C1QBP, OR4M2B, PROSER1, DNAJC12, TAGLN3, MS4A12, PLPP6, CASS4, HTR3C, DCK, OR13A1, CSGALNACT2,
PRIM2, SUPT6H, ASDURF, ZNF554, PNLIP, IGBP1, DEFA1B, DEFA3, DEFA1, GPR141, ACSM3, PPFIBP1, MPV17, CAV2, SPICP3, PDE1A, LIMS3, FMN2, RBMS3, ABHD5, PRDM1, TM4SF4, DNASE2B, FAM3C, AP1S2,
MGAT4C, GGACT, DPYD, PTP4A1, ATAD5, GLRX5, LRRK2, VWA2, TVP23C-CDRT4, SAMD9, BMX, ARL8B, FAM110B, VWF, OR10A2, NPS, KCTD3, SLC1A4, ALDH1A1, CUL1, PNLIPRP3, PPP2R3A, GPR87, RPAP1, GALNT3,
BTN1A1, CABP5, FOLR3, TENT2, TAAR6, EGFL8, GARIN2, LIPM, NLGN4Y, OR5W2, TMLHE, SEC24D, OR1N1, PTPMT1, STRADA, ALDH1B1, OR10X1, VEPH1, OR6C6, OOSP4A, MMAA, ABCG1, PPIAP39, RARS2, ORC3,
RBBP5, DIDO1, RMND1, GPR34, KRTAP9-7, MARCHF7, DSG2, RXFP3, PKN1, GPRASP1, SHF, CABS1, HMSD, NPIPB6, CIMIP7, FAM228A, GUF1, CBR1, SMIM10L2B, H2AC11, MED12, HTR2B, PCM1, OR4S2, SSX4,
CDY1, OR5AP2, MMP10, DMGDH, MMAB, PELI1, KRTAP5-3, ACADM, TNFAIP6, TPST2, CAPNS2, TIA1, BAZ2B, FXR1, ZDBF2, MIER3, SLAMF7, OR5B2, DHFR2, PCDHGB4, ANTXR1, SGPP2, PLCG2, XPOT, TAS2R7,
REG1B, TAAR1, HSFY2, ADGRL4, CDY2A, RIMOC1, TMEM31, SRFBP1, ARHGAP42, NXPE4, ARPP21, PCDHA2, FKBP1C, MYT1L, ARSH, PRPF38B, PFKM, FASLG, FBLN5, NDNF, TIAM2, PPP3R1, TEX47, OR6B1, SHBG,
OR56B1, JCAD, QRSL1, EEF1AKMT3, PRAMEF8, SFT2D2, OR4A5, NXPE1, HSPB9, F13B, AFF1, KIR3DL1, HLTF, COL28A1, LGALS14, TCP11, FAM153A, OR51A2, FETUB, NUTM2D, NUTM2B, NUTM2A, PFDN5, DCN, OR51G1,
GDI2, SMARCAL1, FAM229B, SLC10A5, ASGR2, SERPINE3, CUL5, PZP, OR8B8, GNPDA1, LRRC18, GPR42, INSYN2B, PLEKHM3, MSR1, IBSP, OR12D3, TRRAP, COPS2, SEPHS1, ARPP19, UCHL1, OR4C13, DMRTC1B, TAS2R16,
ACSM4, PHF20L1, MOV10, CACNA1D, NSUN3, LGALS3, NLRP9, STEAP2, THBS2, OARD1, KRT28, MMP7, CEP290, SEC13, PRDX1, EHBP1, NPVF, TOMM20, ADAM28, IDI2, RFXAP, KRTAP13-3, BRIX1, OR9H1, ZFAND6,
LAMB4, RAB5A, FGB, CEP97, LONP2, TARP, TRPV1, GPR22, IQCJ-SCHIP1, KRTAP19-8, RNF2, ATAT1, CPNE2, MESP2, PRR5, COL4A6, COL4A5, BIVM-ERCC5, BIVM, POGLUT2, CD83, FAM13B, CD163, HGD, RIT2,
MACIR, OR6C68, A1CF, OR4C5, SULT1C4, CARD16, PPP1R3A, OR4C12, CYP2C8, OR8J1, LRRC70, NAB1, AAK1, ABCA6, CLDN12, FGF7, ZNF224, C8B, BTNL9, FFAR2, C1D, PCDHGA9, ARHGEF9, NR2E3, YY1,
SMR3B, OR1E2, ARMC3, OR4D6, OR5T2, SLC5A4, YPEL4, KRTAP6-3, ADGRF4, ASB17, TAS2R9, TAS2R8, NMS, OR8K3, MNDA, GNG10, OR14C36, MRRF, SLFNL1, SLITRK5, TAS2R20, HOXB7, ZNF292, CTLA4, GOLGA8M,
RAB33B, ARHGEF33, CDC42EP3, KLRF1, ADAM20, BCL11B, GGPS1, RHOXF2, IFNG, KRTAP4-5, PRPSAP2, BAAT, DMTF1, KCNJ1, FSBP, OR2A14, KRTAP9-3, AZIN1, GSTO1, TRIM49D2, TMT1A, OR8G5, OR52N5, OR1L1, OR9I1,
AOAH, DYNC1I2, KCNJ8, GRXCR1, GLYATL1, COL21A1, OR2L2, LURAP1L, OR2L13, CALD1, DZANK1, NPM1, OR8U1, MATCAP1, IQCF3, CDC73, EXOSC8, CBR4, FCRL1, WBP11, FKBP15, GLMN, STX7, RBM15, TCEAL9,
OR4C15, SLAMF6, PIBF1, ECSCR, ELMOD3, NTS, MALRD1, TYW2, RNASE3, NUBP2, NIF3L1, PPIAL4E, TIMD4, FCF1, AREL1, MRGPRX4, ZNF212, IDS, HYAL4, TCF7L2, CHST11, RNASE9, CSN1S1, CABCOCO1, FANCG,
AADACL2, GALNT15, LGALS16, ZYG11B, ARL14EP, ZNF560, MARK1, TLR8, DDX18, ACSS3, KIF1B, OR9A2, SINHCAF, RUNX2, CXCL6, ANKS1B, ARHGEF7, METAP2, PLCL2, TCP11X2, OR4F15, SNX16, EIF5AL1, SLC35D4, PPAN-P2RY11,
ZNF770, ECT2L, HLA-DRA, SF3B5, MS4A4E, KDM1A, TEX46, CAV1, METAP1, OR6T1, PRPS1L1, SPTA1, TMPRSS11D, NTNG2, KCNJ13, BOLA2B, NEDD9, PCNX4, SSBP1, OR10H4, ALG14, PMPCB, DDX20, ERMN, KIF14,
ASB9, AKR1B10, SLC16A7, CRYBA1, OR12D1, TFF1, ENTHD1, OR51B4, GRIA4, PDE8B, PRSS16, NHLRC3, PAX3, OR5H6, CEACAM6, PRKAG1, PHF14, GJD4, TASL, L3MBTL3, POLR3E, CTNNA3, SRSF11, LRRC40, COX7C,
NKIRAS2, JPT1, GKAP1, RGS20, MAGED1, LDHD, OR52B4, OR2AP1, TMEM184C, SCGB2A1, GRHL2, OR9G9, ADAMTS12, GABRA1, PLN, MEAK7, RTL9, MYOZ2, LIPK, UGT2A3, PRAMEF26, HPX, RAD23A, SLC35G4, KASH5,
KCNA2, SGK3, TEX101, IFIT2, RGPD8, TMEM242, TNK1, PDGFD, SENP8, SDF2, SPRED1, CNTN6, ZNF366, KLRC3, MYH1, DMD, LDHC, KCNE2, PKD1L3, SOX5, ABCA9, MOGAT2, LRRC43, SECISBP2L, ACSL3,
SHQ1, OR4N2, IFT88, SLC2A9, SMIM17, FBXO21, PDS5B, TLR6, POLR3K, KRTAP2-3, DTNA, CASD1, KRTAP19-6, FGF12, PRDM9, UGT8, ZNF275, CCDC125, PPP1R2C, OR2T7, PCDHGC3, CCL18, OR56A5, YJU2B, TMEM212,
CHAC2, MRPL37, CBX2, NOBOX, MBD3L5, SHROOM3, GBP7, SUMF1, SARM1, IL9, MSANTD3-TMEFF1, DNTT, CABIN1, NME4, SLC10A6, ZBTB10, SEC14L2, APBB2, MSH6, NUTM2G, XRCC3, POMZP3, SPATA13, KLRK1, OR8H1,
OR5AS1, SETDB2, GEMIN4, DNASE1L3, DCPH1, ARMS2, OR13C8, IDO2, WDR41, RNF19A, PTPRZ1, PF4V1, PTPRK, NWD1, ZNF677, YAP1, ZFAND2B, REPIN1, SPINK14, ANXA10, DCAF8L2, LYRM7, CR2, APOBEC3A_B, HECTD2,
ZSCAN5A, RASSF4, CYB5R4, FAM227A, CBY1, CA3, OR5D18, HSFX3, PLSCR2, FOXP2, POU6F2, CYP2C9, DCTN2, ZFP69B, TRIR, CCDC81, ZAR1, ZNF585A, SUMO4, MINDY1, PRUNE1, SDCCAG8, VRK1, ATAD2, SCYGR6,
WDHD1, B4GALT3, ST8SIA1, TTC17, LHFPL7, KRTAP9-6, OR6K2, OR2K2, GDF3, GAP43, OR14A16, OR6K3, CEP85L, ASXL3, SPATA6L, KCNJ5, PLK1, OR52D1, IL22, KLHDC8A, CCDC54, FER1L6, ATP1A4, MYDGF, ZNF701,
CCDC169-SOHLH2, SLC26A3, ADH7, CCR6, CCR5, RAB18, KCNN4, STAT2, CTXN3, AAMDC, CSNK2B, CLDN25, FLAD1, SS18L2, SLC5A12, MAPKAPK2, GSDMB, HEBP1, EBLN1, ZNF606-AS1, TIGD1, EIF4E2, OR6B3, TFF3, PPARGC1A,
DDX59-AS1, PRDM13, SPANXN3, PRTG, MS4A4A, B3GALT2, ZSCAN2, CR1, POLR2K, TAS2R60, PXDNL, COPS4, KRTAP4-3, MAPRE2, RRAGB, SAA4, NDUFB7, GRM3, GOLGA6L9, TPD52L1, OR5L1, OR52E1, SLITRK6, PHLPP1, IGFL2,
ASPA, FZD9, EQTN, HINT3, TXLNB, RADX, CD4, HOPX, PLIN1, RNASE6, RPL36A-HNRNPH2, BTK, RPL36A, RTRAF, HADHB, CYP2C19, ASCL3, LPGAT1, GCSAML, INPP1, C4BPA, HAS3, OR52P1, ATP6V0A4, HAPLN2,
GBA3, SLC7A2, SERTM1, SNCAIP, ARL13A, OR2T10, FKBP3, ARSL, TSKU, CPB2, PAX4, ZNF664, TRMT9B, RAB40AL, MSI2, NBPF4, CNTF, RBL1, OR52I1, ODF4, TRIML2, UBE2E3, BEND3, HIKESHI, ZNG1B,
SPANXN2, PARL, E2F4, SYMPK, VPS45, NPAT, FOXN3, GIMAP5, CARD14, RAG2, GTF2I, ASNS, CIDEC, KRTAP20-3, LIPF, ASB8, RIBC1, ANKRD37, RRP8, DTX3L, CD163L1, ZFYVE1, FDCSP, MAML2, SSU72L6,
SCPEP1, DUT, CCDC152, TRPC1, MAT1A, DBX1, GARS1, UMOD, SLC60A2, TNFSF13B, PLAC9, CCR3, VWA3B, EDN2, OR1L8, CFAP299, BPY2C, ROS1, GSTA2, RPN2, IL36RN, YEATS4, NCKAP1L, AMER2, KRTAP10-11,
NPIPB3, NPIPB4, GMPS, ZBTB33, JMY, APOL6, TAAR2, LIN28B, GLYATL1B, CRISP2, MRPS16, OR2T11, RGS21, ESCO2, ITFG2, KCTD20, PXT1, KGD4, PRKACB, SHOC2, OR6C3, IAPP, GRAMD2A, SSU72L2, BCL2A1,
TXNDC8, DUSP28, FKBP2, POLR3C, UGT2B28, ELOVL3, MEX3C, MACROH2A2, SNU13, OR2B8, MVK, KRTAP15-1, KITLG, ACSM5, MED23, SYAP1, SMUG1, SSR1, SLC46A3, ARHGAP11B, ARHGAP11A-SCG5, FAABTP, CENPF, RAMACL, RTL8C,
GPX6, PACRG, MRNIP, EFHB, AMACR, MASTL, FOXP1, MT1F, GPRC5A, SPEM2, SCAP, TMEM222, SLC38A1, WFDC10B, INSIG1, TRAM1L1, GP2, PTS, ING1, CCNE1, CYP4A22, ABRAXAS1, RYR3, CATSPERT, ABCC2,
SNRNP27, SASH1, OR4A47, OR10J1, PLD2, ZNF391, TUBG1, TSPAN13, UBE2D1, DDX23, DYDC2, TSSK2, OR3A1, C4BPB, SPAAR, TCHHL1, PPARG, HSD17B13, SLC6A15, PANX3, G6PC1, SCN3A, TLE6, LRRC63, SEMA4A,
RFC5, PCSK1, PRSS23, MINAR1, TIGIT, MAGEA4, MAGEA11, GLIS3, ZNF678, NDUFA9, AKAP3, CD2BP2, LRRC66, FUT8, PMS1, CD1C, UBXN10, IL26, XAF1, DEFA4, ING3, SSU72L1, SSU72L4, PDK3, CLEC1A,
ANKFY1, TIE1, IGFBP6, WASHC4, LRP12, ABRACL, SSTR1, SSX5, YJU2, HSD3B2, TMEM63B, LUC7L2, OR1E1, OR5H15, TMPRSS3, MRPS11, MRPL46, MPZ, SMARCAD1, LGALS8, PLEKHM2, MAP4K4, SMIM20, TBC1D17, LARP7,
TMPRSS11B, CLN6, OR4X1, RPGRIP1, OR4K17, NSRP1, UFD1, TCEAL1, LYZL1, EPHA3, CRLS1, UBASH3A, GRXCR2, ACTL7A, SNAPC3, UTS2, FGA, PCDHB5, CYP2S1, PROX2, EMCN, LY6S-AS1, HLA-DQA2, PAFAH1B1, HECA,
LRCH3, PLA2G4A, ETV2, TMC1, DIO2, DDX60, ZNF135, EFCAB8, CC2D2B, USO1, GFRA1, RPS21, SMAD1, FPGT-TNNI3K, ACAD10, C6orf89, LY86, MTMR6, PTH2R, OASL, IDO1, WFDC13, UNC50, COA5, PCDHGB3,
BCL6, BRMS1L, VCF2, ZNF317, METTL1, SGCB, SNX27, GMCL1, DDR1, MRPL1, GPR32, SPATA31D1, SANBR, NOL6, H3C13, ZNF268, LPAR4, OR5D16, HCLS1, GREM2, XCR1, ANKRD36, RGL4, GIMAP4, VN1R1,
OR7G3, OVCH2, CYP2E1, OR14J1, FCGBP, WFDC10A, AMBP, SLC25A21, OR12D2, KRTAP9-9, RABL3, MGST3, CD40LG, USP30, CXXC4, PGM2L1, OR5H1, SEM1, ARF5, PBK, AKR1C4, PGAP4, PTPRD, PRKD1, SLCO1C1,
OR5H2, LCE1B, DSC3, IL13RA2, PATE1, PSKH1, ZNF185, ADAM32, GFM1, TCEAL7, PCDHGA4, ITLN2, CDH10, LSM6, KLHL41, PNISR, TMEM119, SFXN2, AP1AR, KPNA2, MEN1, TSLIG3A, MCTP2, OR13C5, TAS2R38,
OR10J5, TRIM26, FABP12, REM1, ADAM7, COX7A2, TMEM190, THSD7A, ZNF506, DLX6, CBLL1, EIF2D, HCCS, ABCB1, IFT43, CALU, DEFB105A, CCDC180, CIBAR1, TMTC3, POLR3F, FUNDC1, SPANXB1, DCLRE1A, ZFX,
GBP2, UMPS, FKBP7, ZNF518A, KRT84, NF2, LGALS9, ST13, ZNF551, TMEM123, FCGR3B, CDR2, SERPINA9, HDAC8, TCF20, CLEC2A, POTEF, MYOM3, PFDN4, SAMSN1, SLC7A8, KIF20B, METTL14, PA2G4, ZNF791,
DRAM1, PLEKHS1, EPG5, NXPH1, ITFG1, SLC7A7, ANKUB1, SWSAP1, UGT2A2, NOSIP, OR4S1, TMEM45A, SENP6, RBM18, ATP5PB, TMPRSS2, ITGB7, HTR1E, FERRY3, ANKRD1, DCUN1D4, ZNF681, SEC24B, UTS2R, CASP8,
TAFA3, MACO1, ZNF397, PIAS2, PCDHA3, SPEM1, NLRP8, CALHM5, ZNF180, KRCC1, DDX49, KYNU, ADGRF5, IL1A, CEP162, PPDPFL, CCDC30, PPME1, C2CD3, POLK, MMP12, RCAN2, PSMF1, TRPC6, OR13G1,
SNRPD2, QPCTL, KCTD18, PCDHGC4, PPIAL4A, OR2M2, CD48, TRIM59, NXF2, OLIG1, ARHGEF6, CCDC196, OTOL1, CRYGS, OR2T8, UGT1A10, OR1S1, RNASE13, HMGCR, ATP23, KRTAP3-1, SBSPON, CRYBB3, HLA-A, NIPSNAP3A,
PDCD6IP, OR1S2, PDAP1, BUD31, IDI1, TSPAN19, LRRIQ1, FAM204A, PTGES3L-AARSD1, PTGES3L, RUNDC1, GIPR, OR51L1, IL23R, KRTAP4-2, SRD5A3, PLEKHG2, OR7E24, SLC38A3, ZNF562, HOGA1, IRF1, MDFIC, TP63, SKA3,
MRPL57, CRYAB, ARMCX5-GPRASP2, SCG3, OR2A4, OR4D10, MAGEB10, ZNF112, MICU3, NECTIN1, OR8U3, LRRC17, POU3F4, TP53RK, DAOA, CDH9, OR13C3, SH2D3C, CFC1B, ZNF705B, TMSB4X, RFPL4B, TMSB15C, KBTBD12, F2RL2,
HBS1L, OR51B6, TEX50, ECRG4, TMSB10, PIGC, ALDH1A2, ZBTB8A, LEMD3, MRPS30, OR10C1, CD300LD, OR2T1, LRRC20, RAB30, PCDHGA2, NOL8, CNOT2, IL25, OR4D11, COMMD2, SPATA19, BTN3A3, OR10A5, RHOJ,
GIMAP2, SLC15A5, SELE, CYP17A1, MINDY4, OR10Z1, TAFA2, NIM1K, ST18, ZNF471, NEK10, DLGAP5, OLR1, WDR64, DRD3, MEI4, ZNF17, OPN5, GP5, UNC13B, CFI, OR10G4, MOV10L1, CSNK2A3, SRY,
RASSF3, PPIL3, TCP11X1, HEPACAM, TACR1, CLCN1, PCDHA9, CA1, ZNG1C, ALDH8A1, NRROS, PIGX, ADAMTS6, NELL2, KRTAP4-4, CADPS2, SLPI, RTF2, NANOS1, KIFAP3, GIGYF2, QPCT, KLHL8, ZNF266, DEFB108B,
SFRP4, ADIPOR2, PAGE2B, BAG5, ATL1, CAPZA2, IL18, EYA4, PRR23E, KAT7, OR8A1, HOXC11, CSNK2A2, SCHIP1, TIMM23, TIMM23B, DAPL1, BOLA3, XRN2, STMN2, FOXD4L5, OR5L2, UGT2B10, MOG, TMPRSS11A,
HSD3B1, OR10A4, DEFB103A, EAPP, AFM, ROPN1, YLPM1, TRPM6, PIRT, OR51B2, SLC39A9, REXO2, OR8J3, PTPRB, CT83, DPH3, AGTR1, SPINK4, CTAGE8, BSCL2, ZNF546, NAPG, ERH, SUV39H2, BAALC,
RHOB, NR3C1, TRHDE, PPM1E, PGBD2, MAP4K2, REG1A, TMEM233, ZSWIM5, ALDOB, LPL, FAM3D, LIMCH1, CLEC5A, PTPRM, WDR17, ANGPT1, MRAS, MMP1, TAB2, ACSS2, CD46, CD200R1, PIMREG, EEF1B2,
CLVS1, EAF1, SOS1, CHRNA1, ELOA2, BANF2, SCP2D1, BTN3A1, ARL6, A4GNT, ASB11, AQR, SEPSECS, EHHADH, DDI2, DPH2, SEC22A, FILIP1, TMEM144, KIDINS220, RNASEH2B, HILPDA, VNN2, SLC39A13-AS1, MRPS31,
AICDA, ZC3HAV1, FAM47B, MED13, F2RL1, SLC22A10, FXYD1, GZMA, CDK7, TDO2, FAM186A, KCMF1, SIPA1L2, SEMA6A, CDC42EP2, TIGAR, SLC26A7, CAMK4, EFCAB13, CCNY, VCPKMT, ZNF684, VAPB, MRPL43, OSTN,
CWC15, DHX35, OR6S1, PROS1, ARL13B, CHMP2B, MT2A, BLK, NXF3, ETNK1, CNNM1, NOTCH2, DEUP1, PRAMEF17, THG1L, CDH15, ZNF48, SETDB1, ZFP82, ABHD8, MEIOB, ENPP4, KIAA0319, CWF19L1, CLRN3,
SCYL2, ACSM2A, C2CD4A, SELENOI, TRMT6, ZC3H18, GRIK5, XPR1, DMRTA1, GALNT12, THOC7, WDR3, IL33, ZNF488, BIRC2, PMCH, SLC35A1, RBM20, OR8B3, MRPL19, SPTLC1, MUC7, ZMIZ2, PAMR1, OMA1,
SPATA18, METTL4, NDC80, OR1M1, ANO3, UBA3, TRIM22, MCF2, NCOR1, LDLRAD2, STK4, CCDC146, KLC1, OR14A2, OXA1L, RBMY1D, LSM5, AVL9, AMMECR1, GNG5B, ACTMAP, STON1, SLC35G5, COQ10B, TSPAN3,
EPRS1, PRPF38A, SYT9, NSUN4, ZCCHC4, KLHL20, H1-7, CDADC1, SPMIP7, ZNF462, AGXT, SGCG, TTC14, MTR, GPRC5D, SOX6, CAPN6, STEAP4, SLC6A5, RBL2, ZNF223, PARD3, SCAMP2, ZNF766, B3GALT5,
DDO, MEF2C, RNF138, CATSPER4, DTX3, MAGEB16, TMEM272, NR5A2, HTR3A, NECTIN3, USP21, DOP1A, PDYN, MYH15, RFLNB, OR2T4, MICAL1, AP4S1, GLYATL3, CLCN4, KLF7, SDC2, A2M, LIPH, OXSM,
PAAF1, LRR1, GATA6, MAGEB17, DHRS2, CLINT1, SLC35G1, HSCB, RIOX1, HOXA6, EI24, NUGGC, OR2L8, KCNH5, PCDHA5, TPM3, GPR52, GTF2A2, MRPS33, TRIM60, MBD3L4, H1-4, C3AR1, OR8G1, PLBD1,
OR4N5, HMGXB3, SLC22A7, HMGB1, CCNG2, CHURC1, CCL8, SARNP, NSG2, FAM50B, GPRC6A, CRX, EYA3, GPR150, H2BN1, RAB11A, RETREG2, MYOM1, ZNF426, ST8SIA5, OR52N4, USP11, RD3L, SPATA1, CBLL2,
LTV1, SMIM30, ZNF93, ERCC5, NEUROD6, CRHBP, PPP1R42, HCN3, NEK5, TAL1, TUBGCP4, CTRC, EXT2, MTSS1, CMTM6, BAG4, LSM1, EVI5, OR5B3, IL12RB2, CDH19, CYGB, GABRP, IL17F, USP53,
KCND2, SDR42E1, SERPINA6, MGAM, EDARADD, WWTR1, PIK3C2A, NUCB2, GUCA1C, BMPR1B, PRAMEF10, IL20, OR5AL1, RHOQ, FGD6, ZBED6, ZC3H11A, PRSS58, CD63, RHCE, AMTN, ADAD1, CPSF7, SDHAF2, SRI,
CLDN14, CARD18, ICE1, PDLIM5, MSS51, SLCO1A2, VN1R5, OR4K2, GRINA, HVCN1, TRMT10A, MTTP, SPINK13, RNF150, ASCC3, WDR89, SCARB2, PCDHGB7, HMGN3, TTI2, ZNF536, TIMM50, ZPBP, ACYP2, ARID1B,
FAM216B, EPHB3, HKDC1, PATE3, KRTAP20-1, CD1E, TASP1, CYLC1, LRRN3, CYP3A5, PGLS, ITGB1
